cytoplasmic side of endosome membrane
Schizosaccharomyces pombe, Gene Ontology annotations

The leaflet of the endosome membrane that faces the cytoplasm, including any protein embedded in, attached to, or peripherally associated with it.

Identifier: GO:0010009
Synonyms: external leaflet of endosome membrane; external side of endosome membrane
Parent terms: is a cytoplasmic side of membrane; part of endosome membrane
Aspect: cellular component
Evidence codes: ISO sequence orthology

Genes annotated directly (1):
- pep7 (FYVE tethering component Pep7): is active in, ISO
